ectopia lentis
Mus musculus (genes given as human orthologs), Harmonizome dataset MPO Gene-Phenotype Associations

Dislocation or malposition of the crystalline lens of the eye. A partial displacement (or dislocation) of the lens is described as a subluxation of the lens, while a complete displacement is termed luxation of the lens. A complete displacement occurs if the lens is completely outside the patellar fossa of the lens, either in the anterior chamber, in the vitreous, or directly on the retina. If the lens is partially displaced but still contained within the lens space, then it is termed subluxation. (Human Phenotype Ontology, HP_0001083)

Link: http://www.informatics.jax.org/searches/Phat.cgi?id=MP:0005263
Set type: phenotype
Association: gene-phenotype associations from phenotyping studies of knockout mice
Measurement: association by various assays depending on phenotype

Genes (2):
- ALKBH1 (alkB homolog 1, histone H2A dioxygenase)
- HSF4 (heat shock transcription factor 4)
